NFYA K562 HG19
Homo sapiens, ChEA3, ENCODE ChIP-seq library

Content: genes bound by the factor in one ENCODE ChIP-seq experiment

Putative targets (1870):
GPX4 ATF7IP2 MIR3193 ZNF195 RAD9A TMEM126B C1GALT1C1 POLRMT YAF2 ZNF416 SCD SSBP3 TP53TG1 AP3M2 PIK3R3 TFCP2 CCDC191 SPRYD3 HSPA14 PSMD10 ACTR2 CDC20 RFESD DDIT3 STXBP1
DNAJC14 ATP5IF1 BAGE2 MPP1 TSLIG3C TMEM45A NXT1 WDR19 NUBP2 ZNF107 ECSIT MICALL2 IL10RA CRELD2 RNFT2 DARS2 SLC43A2 DICER1-AS1 UTP11 CDCA8 RPL36AL PHF6 ARF4 RWDD4 PAK4
GINS4 H2AC4 STRIP2 ZMYM2 SUOX BBX FLAD1 CIAO2A POLR1E ZNF101 EZH2 ETF1 CYTH2 YJU2 KPNA2 CLSPN ACTL6B CRY1 SLC35D4 NSMCE1 TDRKH DCLRE1C DNAJC30 FANCM LINC00111
RBMX DBI HDHD5-AS1 CNOT6 LRIG2 BTN3A1 PIF1 PIGA LRRC14 MORN2 IFT140 MNS1 SSR4 DPH2 S100PBP L2HGDH ZNF85 PWWP2A WDR25 MIEF2 RANBP10 OSGEP IGBP1 THAP8 DPP3
ORMDL3 RBM23 EXOSC2 DEPTOR RSPRY1 ATXN3 COQ8A QRSL1 SHPK MRPS9 SP9 CHD8 ZNF689 CRIPT TPD52L2 NCKAP1L MVD CFAP36 LETM2 CDR2 DHODH SAT2 NCAPD2 SCFD2 BLM
PER1 CDS2 ATP6V1G1 WRAP73 CCDC134 PIBF1 RAD51B SDR39U1 M6PR PIWIL2 LAS1L ZNF622 MMUT LINC00265 H2AZ1 CYB5B IBTK ZNF766 CITED4 NPHP4 TMEM94 CHD6 ELK1 GPC2 H2AZ2
TMEM183A GTF2E1 CCDC148 AIMP2 NUMA1 PPP1R3B PHF2P1 MYH14 ATRX TPCN1 SEPHS2 MCU NUP62CL RIDA ZNF805 NEMP1 HYCC2 MIR210HG PCNT ABHD2 PIK3C3 LINC01446 MBIP TXNDC16 ZNF599
TTC23 RECQL FKBP3 PRPF40B DNAJB9 ZMYM5 POLD2 ELMOD3 RPN2 FAM185A DNAI3 PPFIA1 NUFIP2 BRIP1 NME7 QPCTL CNNM2 DLGAP5 MARCHF3 CREB3L3 ABTB2 HAT1 CDC25A ZNF397 CDH15
ZNF136 AURKA FLVCR1-DT WDR6 PDPK1 FRG1 PDP2 ZBTB8B MEGF9 NSD3 ZWINT IER5 PHKG2 ZNF440 SACM1L MARK3 SLC1A5 PHTF2 NUSAP1 BRAP PLIN3 ILF2 BTN3A3 TMEM91 FICD
TOMM40L ZNF574 MCM6 POLR1H HP1BP3 CTNNBL1 DHRS7B ISY1 SAMM50 MPZL1 IRF2 RTBDN SERP1 SHARPIN DHRS2 CDK1 ZC3H7A MIR1205 KIF20B TOM1L2 RACGAP1 SLC25A27 ANKZF1 MIS18BP1 GPALPP1
NFATC2IP PPFIBP1 GALNT18 ZSWIM7 SND1 NUCB2 RAB11B ZSCAN32 MTHFD1 ELAVL1 USP14 H2BC26 MTMR14 HIGD1A H3-3B ZNF491 TMTC4 SYDE2 LSM10 ARFGAP2 ZNF213 MAP2K3 GLO1 ZRANB3 CEP20
IFT122 TMED5 MTR RPL13A DIAPH3 PBX4 ENTPD3-AS1 MIR3175 PSPH KCTD2 ZNF257 ZNF597 BUD23 RAD54L GLRX5 NUP88 RABL3 ATG9A MUS81 SUZ12 ZNF280A RPUSD3 MRPS12 SLC25A19 TMBIM6
EFCAB6 FNIP1 DXO PHF20L1 PLK4 SEMA6C METTL9 ZNF433 RNF121 DNAL4 PIGT PAAF1 FAM120AOS ACAT1 DDA1 SPCS2 SFR1 MLH1 MORF4L1 GBP5 DEPDC4 ESCO2 POLR3A ESYT1 ORC3
NDUFB3 RAB5B NLRP4 CDC25C RBM48 LRATD1 SF1 TUBB4B PIGM RHOA COQ10B H2AC1 SLC25A36 CASTOR1 FHOD1 ARL3 AKAP5 TMEM205 FOXL2 SNHG10 SNORA57 KHDC4 ELOC NDUFAF2 SLC25A44
TRAFD1 IWS1 YY1 RERE ANKRD16 ESYT2 RHPN1 CABIN1 SRP14 P4HB SSR3 PMEL PGK1 MIIP THAP9 PRMT5 SLC25A4 BET1 PEDS1 WDR62 SNX32 FAR1 APH1A SEPTIN7P2 HDAC11
ZNF670 ZNF324 INTS7 NUP98 DHX38 RAB8B TTK COPZ1 IL6ST CEP164 SHMT1 ACBD7 PRR13 ABCA11P CCDC15 CHCHD1 OTUD6B PPP1R7 TSPAN13 XXYLT1 KDM3A SLC25A5 EEF1E1 RPL23A SNAR-G1
LTV1 LAMTOR1 TOP2A BAGE PEBP1 SAMD9 ELOVL5 TRMT1 FKBP15 CAMTA1 HAGH ERCC2 ACAD10 SEPTIN7P9 TINF2 NDUFA6 ZNF500 GTSE1 RWDD1 WARS1 ARHGAP33 SACK1D ZDHHC24 ABAT IMMP1L
ARL6IP1 DHX34 KPNA4 TRIM5 AURKC NEK2 ZBTB21 SEL1L RBM4 UPRT TYW1B NFKB2 ZSCAN2 H3C12 ZNF43 PIM2 CNEP1R1 MTF1 RLN2 DMRTC2 KYAT3 CHCHD6 SNHG9 NUDCD1 MAT2B
POLR3K ZNF691 JPT2 EDEM3 ELP4 YBX1 MRPL37 EIF5 RPS24 NCBP1 LMTK2 RARS2 EIF2B2 TOB2 NXPE3 GEMIN8P4 LSM4 ARHGEF10 MAST4 HMGN3 DSE MED21 HYCC1 GOLT1B CHD2
PCNA DNAJC12 MYL6 TRMT2B ADARB2-AS1 CEP85 JMJD6 KRR1 TIMM44 METRN BAGE5 GART ZFAND2A RPS9 SLC2A12 MTERF2 CCNB1IP1 CSNK1G3 RNF4 NET1 SETX KDM4D KATNAL2 DCTN5 GUCY1B1
KLHL25 GLYR1 AKAP17A CDCA2 PTK2B PODXL2 RECQL5 LIAS SLFN5 METTL17 APEH B9D2 SYNGR4 LMAN2L RRM2 TMEM165 KIF18A ARHGAP19-SLIT1 RNF34 COPS7A PRR14 ABHD17B RRN3 TXLNA HYKK
CAB39L VCL SNX13 RNU4ATAC TAOK3 TPRG1L TMCC2 SGO2 TCTA YJU2B CCDC85C ERV3-1 ALYREF NUCKS1 BUB1 IPO11 KCNQ1OT1 WEE1 MON1B PDCD10 ZNF799 ZBTB26 MTREX TMEM183BP GLRA3
DEXI HES6 OAT OGFOD1 ZNF552 GBA1LP CCNF CALR SERTAD1 CIT SLC9C2 PEDS1-UBE2V1 IZUMO1 ETFB SLC26A6 UBALD2 ERCC8 CYLD DIDO1 CDC23 UBE2T IRS2 ELAC2 SDF4 DHRS1
ZNF138 GANAB ZKSCAN5 NFIL3 CCT6A CENPQ NARS1 MAP2K1 KDM6A MSRB1 IFITM1 FAF1 NAP1L4 AMN1 DSCR8 ZNF714 DEPDC1B PDCD4 TK1 MFN1 ZFYVE21 CKS1B CNDP2 PSME3IP1 MOB1A
CPD PPWD1 ZNF441 MOCS1 RAB5C RCL1 YIPF4 LSM6 RPS5 PI4K2A SLC15A4 NR3C2 TBCCD1 ZNRF2 LMCD1 ORMDL2 KLC4 RGS9BP SPC24 WDR59 SRP9 PYCR2 ZNF564 NHLH1 PCNA-AS1
TSPYL1 ZNF543 COQ2 ADAM10 H2AC7 PPIA RRBP1 ATRIP DCTN3 DNAJC19 ZNF91 MPC1 AHNAK2 EXPH5 MANF NLRP12 TESK2 DDX49 SPAG5-AS1 PPIB AARS1 TOMM70 PHF5A WDR5B RND1
RAB40B TMEM97 BTF3L4 CCDC71L TFDP2 DTYMK MRPS30 SEC61G ZNF678 SLC2A6 SARNP ALG12 SGO1 SLC46A3 HACL1 ZNF788P MED30 PHB1 ARL13B H2BC11 ACTR1B MTHFD2 TYW1 MIR2110 PLIN5
MRE11 CHAC1 SMTN DNAJB11 SZT2 ZNF675 CDC14B SELENOK H2AC15 TCF15 RPL13AP5 DSCR4 XKR9 XPO4 MED29 SFXN3 ACOT8 ARL2-SNX15 KLF5 TM2D2 PARS2 NFYB KLF6 ALKBH3 AK2
DEPDC1 ALG11 GOLGA2 CENPK LENG1 ZNF343 ATP5MC1 PDZD7 H2BC5 TRIM68 ARID5A CHTF18 DLX1 CCDC12 FOXO1 SIN3A DGUOK RBM8A PRR11 CRY2 ZNF706 AKR1E2 KAT8 PMS2 RPE
USP39 SUN2 WDTC1 SS18L2 BBIP1 ZBTB3 TMEFF2 CBX8 MIR148B ATG4A ALDH4A1 CETN2 DCXR WDR81 TRMT6 ZDHHC9 ODF2 SMYD4 DDIT4 H2BC4 DCBLD2 XRCC6 FAM32A RAD51AP2 H2AC21
UVRAG ZNF322 METTL13 PIAS4 ZNF267 ZNF680 HIBADH HSPA13 GAN PILRB DCAF7 RNF168 PSMC3 HSD17B10 SARAF PRKCZ RBM4B GUK1 HES1 SEMA4F POLR3H NCK1 ZNF8 SAP30L TDG
AP1B1P1 SPAG5 LARP7 RUVBL1 FAM3C CSE1L ZNF326 SHKBP1 NUDT16 GRPEL1 MYLIP SLC33A1 MTOR TEKT3 MLXIP CCDC137 KIF22 MOSPD2 TAF5L LCMT1 DNAH6 FZD4 INTS11 GADD45A RBMXL1
ARL15 ZNF559 STAMBP CSKMT LZTFL1 IBA57 TXNIP ISCA2 PCYT2 THAP1 COQ7 WBP2 TRAPPC2B HMGB1 AMER1 CLCN6 SWSAP1 TEF APC2 CNBP YPEL1 IRF4 MON2 RER1 PMS2P4
DKC1 MARCHF2 ERRFI1 DHCR24 WFS1 NAP1L2 ZDHHC13 UBFD1 OGG1 CFAP43 TCTN2 FH PADI2 CCDC18 ISOC2 TUBA3C CREG1 HCG25 RAD51AP1 AGPAT5 ZNF628 PM20D1 SKA2 TMEM67 SAXO6
CWC15 ATP1A3 FBXO25 NBR2 TULP3 RMI2 DYNLRB1 SMAD2 EARS2 PRPSAP2 HOXB9 OSBP ATPAF2 NAPA DCUN1D5 ELOVL1 BEST1 RPL13 PITRM1 CTF1 RFX1 SRRM1 SON DDX41 HRAS
DDX50 H3C10 PCSK7 ZNF830 SMUG1 EIF1AD AIM2 HSD17B11 TBCE MIR22HG TPRKB KIF24 LSM1 L3MBTL2 GPR3 ZNF133 TM7SF2 FDFT1 ZNF442 PAF1 ZNF100 MCM8 PDIA4 EEA1 MIX23
TUT1 OLMALINC CCDC159 ANKMY2 CCNL2 HTT ZNF726 PADI3 DENND4A ZNF709 LMO4 CALM2 RHOB ATP6AP2 RPLP1 EPM2AIP1 ARID4A MKRN1 CHKA ZFAND4 ABCF2 APEX1 AGFG2 GTPBP4 ZNF738
SAP30L-AS1 SNRPG KANSL2 HSCB PSKH1 SLC25A3 STAT1 SLC25A37 PNN POLR1D BRK1 THAP5 VRK1 OIP5-AS1 ZNF211 VAMP1 SIRT2 E2F7 KANK3 SF3B5 OGFOD2 SWT1 BTN2A1 EIF5A2 TP53INP1
LIX1L ACYP1 EFCAB11 PSMD4 ZNF430 ZNF513 MSMO1 ZNF815P H3C1 KIF15 EIF3F WDPCP CLTA KIF18B ANKRD39 TARBP2 AKAP8L EIF4G2 TCEANC MCM5 SDF2L1 CWF19L1 ANP32E MEF2D PPM1D
CAT CTNS SDHAF1 ACTL6A MAEA BRF2 SP3 RBBP4 CD74 PNPT1 CCNT1 EFCAB14 PPP2R5D ATP2A2 INTU MTFR2 LAPTM4A PIGN SRF HMGB3 NAA11 ESS2 TRAPPC11 ITFG2 CYP51A1
ZNF669 BTN2A2 XRCC3 ATM TMEM120A TARS2 DOLPP1 PDE6D RPS2 ZBED5 RAB8A RNF5P1 CRNDE TECR PRC1 AEN PEX19 CCDC8 IFT27 CDC6 RBM5 CDK16 CDK2 PFKFB2 TPRA1
ANAPC11 POGLUT2 SEC11A PSMA3 IGSF9B EXOSC1 CS ANKS3 DCAF11 HMGN2 ATAD3A KIF11 RSPH4A GLS RPL9 SLC20A1 DLD ABCB8 RSBN1L METTL27 HNRNPH2 DBT RHEBL1 UGP2 ZNF548
POP1 PNP SLC25A28 ZBTB40 NSDHL APOM RPA1 MAGT1 CBX5 FNBP4 PPOX POLM ARL2 MAF1 CCNJ RPL14 DLX2 WRNIP1 GLTP CLUHP3 SCUBE1 CDK5RAP3 NFYA GLS2 CERS6
TMEM192 TFB2M MNX1-AS1 UBE2I NCEH1 SC5D POLD4 GAS2L3 STOML2 RCN2 TRAIP XRRA1 MRPL4 ZNF823 CGB2 NHERF1 H2AC16 LNPK PPP1R12B AP1AR ZNF695 FOXRED1 FHIP1B CDK7 LSS
ZSWIM1 LGALS1 ETV4 MZT1 FN3KRP KIF4A PRKD2 CCNYL1 SLC11A2 ZNF215 URB2 RRP9 PABIR2 SELENOO NDUFA2 TSPAN15 CDK5R2 CNNM3 SFXN2 WASF2 CDKN3 IFFO1 VASH2 HSD17B12 RABGAP1
SLC39A1 HOXC9 PRPF19 RALB GABPA H2BC7 CC2D1B NUP214 ORMDL1 DHX29 ZNF718 NRN1L PKM ZNF670-ZNF695 FASTKD3 PTP4A2 PYCR3 CLCN3 PDHA1 H2BC9 MIR639 ZNF519 HACL2 BAK1 NDUFB5
AZIN2 HERPUD1 ENPP5 ZNF253 BSDC1 PTPN4 ACTN1 BAD CCDC146 SCLT1 HINFP DANCR MAP3K7 PRDX6 RNF181 BTN2A3P NUP43 MTO1 PLK1 YPEL2 BBS12 CSNK1G1 H2AC17 CYB5A DCAF4
USP20 STK10 CALN1 KNTC1 SF3B2 PTPN1 TDRD3 RSPH1 SRP19 VBP1 CENPF CCDC66 RETSAT EIF4A1 LMAN2 GINS2 MECR CEP89 DYNC1I2 ITPRID1 AKTIP ENGASE RPL27 ZNF93 TSPAN31
PMF1 PSMA5 H2BC21 TRAPPC6A ORC2 ADNP2 VPS29 SAP30BP KLF10 ALKBH6 ZNF563 SHCBP1 TROAP RPS26 MRPS27 RPLP0 RPL18A GGCT AGBL5 TFPI DRC12 DCUN1D4 SCML1 FBXL20 PIN1
SLC19A2 GTF3C5 PIGS BTG1 MNX1 ZNF586 MRPS18A ENOX2 STAG3L4 ZNF844 BCAS3 FDPS GNAS-AS1 TMUB2 IK KATNIP LANCL1 OTUD5 PRPF38B H3C2 CYP39A1 METTL15 PCYT1A RAD54B BAZ1B
NUP42 ATP5F1B ANKRD12 NADK2 PDZD11 ZNF708 ABHD8 CKAP2L TRIM4 DNAJC27-AS1 CAVIN1 PSMB3 ZCCHC17 ZSWIM3 VKORC1 PPP2R5E ZNF417 TMEM126A CNST ZFYVE26 FUCA1 LRRC20 E2F1 BRMS1L NAA60
ZNF551 ZNF324B EDA FAM204A PTBP1 BTD PTPN6 NUDT16L1 COA4 ACOX1 FCHO1 CRYZL1 INHBE NMNAT1 HSF2 ETFDH HTT-AS SLC25A17 ADAD2 HNRNPAB CCDC150 DTL ADRM1 DNAJC27 POC1A
PXMP4 ROGDI TOX4 ZBTB11 POLR3GL ATP1B3 DDX10 ATP6V0A2 ELOVL3 POLR2I MBNL2 RBM14-RBM4 SWI5 ZNF837 ELL2 ARL6IP6 SOD1 MRPL2 H2AC8 GLA SUMO2 LMLN ZNF776 FLYWCH1 RFPL4B
PSRC1 NABP2 UBB TOR3A PHETA1 SMARCA2 CCDC167 LIN37 MCM10 DHTKD1 CFL1 SOCS5 CADM2 RLIM CAMKK1 TMEM108 NRDC PCDH9 ULBP2 ZMYND19 LLGL1 PLA2G15 GBA1 ZNF700 CAPSL
H1-3 PLA2G6 RDH14 FTL PIP5KL1 RPA2 MSX1 SSX1 VPS11 VRK3 SRM ZNF367 POP5 SAT1 TFPT TMX2-CTNND1 FANCA DDX23 SPTY2D1 TBCC PSAT1 NMT1 TUSC2 GOLPH3L RNF26
MRPL18 LMBR1L TMEM9 EMC2 NDUFV3 SARS2 CETN3 CBR1 KIAA1143 QTRT2 IVNS1ABP H2AC6 UACA RAB2B YWHAB FRYL COPG2 GOLGB1 RNF31 WDR36 PDIA6 LTN1 GPR85 LIPG MBD4
REEP6 TCERG1 RNF7 NUDCD2 H2AC11 NHP2 HPCAL4 KIF14 CEP57 DPH3 PNKD IST1 SLC25A6 SCLY MCCC1 ATP6V1E1 TMED7-TICAM2 PSMC3IP PMM1 CHEK2 DCTN2 ACTR3B GBF1 BAG4 BCKDHB
ATF2 LRRC8B ZNF92 KIFBP PEX7 MAPRE1 ZNF254 SNRNP48 BAMBI EFNA4 NUS1 MRPL50 GADD45B MRPL28 CDKL5 CKS2 PALB2 DDX39A MLF1 ZCCHC8 NUDT21 MIR3615 RPN1 GCAT CPTP
RPS19BP1 CEBPG TMEM161A GLCCI1 ARHGAP19 KLF11 MAN1A1 JUP ZNF774 PPP1R15B TMEM8B MTRR RBM14 ZC2HC1A ELMOD2 NEU1 KIAA1586 TES CALR3 AFG2B NUDC TMEM198B HLTF SNAR-G2 BAGE3
STT3A B9D1 GPR108 HABP4 ZNF737 SCAMP3 KLHL24 QARS ZNF490 MAPKBP1 PPCDC OAZ1 COTL1 TPX2 LCLAT1 PTRH1 ZMAT2 ZNF443 CEP70 ARRDC4 LMOD1 PPIL1 ASPM PTTG1 H2BC17
ZC3H6 TMX2 PIM3 RAB1A CD46 NDUFS8 MDH1 PCDH10 RTN4IP1 THNSL1 MED7 COPE FANCF PRPF31 PQBP1 SUN1 TRIM32 PCLAF RPS6KA5 MORN1 AP4M1 STIL RPUSD2 POGZ PMF1-BGLAP
KRABD5 CTH APLP2 CABLES2 WBP1 STX7 BAGE4 MSTO1 SREBF2 PIGF PLA2G3 ZNF174 COX8A GFPT1 DHX57 LACTB2 PNRC1 RAET1G CYCS PRKACA UPF3B ZNF791 WASHC3 PTMA PLEKHH2
ZNF444 CHCHD3 TPST1 RFX2 C2CD3 TBP ING3 STARD7 SLC39A3 BTN3A2 CALU ACTB ZNF627 ZNF44 MSTO2P MTHFR ELMO2 ZNF431 ATG2A CASP8AP2 ZNHIT3 TMED2 STMN4 ABCA15P GALT
PDCD6 IFI6 RAD9B CREB3L2 UBAP1 TMPO DFFA TNKS MLLT1 HYDIN LCA5 MIR658 ARL2BP PAN2 ZNF772 NCDN TRNP1 ZNF304 BMF KLHDC10 GCHFR ZNF57 RALGPS1 SNRNP40 MXD3
GM2A CTDSP2 TTBK2 RBM27 H3C4 MIR3655 GDE1 LARS1 TAF1 SLC35E1 H2BC13 ETFA CCNA2 MAPK9 ANKRD27 EPG5 PPM1K EDF1 TRIM35 FKBP14 OTULINL SLC38A10 PRPF8 PAGE4 WDR45
ZNF626 CCT6B H3C7 NUFIP1 TMEM129 CEP83 BANF1 DERL1 ZNF429 CLSTN3 IER5L OTUB2 CYP4F2 RSRC2 H2BC15 TIAL1 SLC38A9 STMN1 TIMM17A PFN4 XAB2 STRBP ZDHHC16 BBS10 TACC3
MMAB NRXN2 IL11RA FTH1 AMIGO3 ZBTB7B BLZF1 PEX16 KIF23 EIF2A SSX3 ZNF77 PACRGL BNIP2 ERGIC1 BORA NUCLEOLIN CENPL LYRM7 LINC00471 DROSHA BRCA1 DUSP23 JMJD8 IMP3
WDR53 CCDC28A ANXA6 FCGR2A TENT5B JUND ISY1-RAB43 ZNF273 PKNOX1 AASS STARD5 ANKRD34A THADA MGAT2 MED8 ZNF486 SNRPA VIRMA TSPAN3 PGD TRMT1L TMEM170A CR1L H2AC12 ERICH1
CXCL10 FAM110A LAMTOR5 COX6B1 FAHD2A GMPPB HLA-E GYS1 SLC30A6 CKB MRPL47 SPDYC RECQL4 NOL6 SNRPD2 CTTNBP2NL EXOSC5 BRMS1 NEK10 CENPC NUP93 GNA11 FLACC1 ATP6AP1 ATF6B
LPCAT3 VCP ZNF526 ACD ANKRD54 ENY2 DENND2C KDM4A SLC26A2 ZNF17 CCT3 POC5 PNPO MIR3178 CYB5R5 VEZT TSPAN33 ANKRD49 DDX24 ZNF418 JAKMIP1 STAT2 SLC4A8 CUTA ESPL1
HOXB2 OSR2 H1-4 ZNF771 CRELD1 EFNB1 NUDT16L2P CFAP184 E2F8 GTF2IRD1 FHIT ACAA1 IFI27L1 PGBD4 H4C3 GORAB RPSA TDRG1 FARP2 ZNF419 UTP23 RNF122 AURKB DERL3 ENO1-AS1
CTNND1 ERAL1 CEP41 LRRC8D MAVS IRF1 PICK1 SPC25 CNOT1 MYBL1 AKR1C1 HOXB7 TMED9 ALKBH5 CSTF1 MID1IP1 CENPE TMEM184C SMG7-AS1 NQO1 IARS1 ZNF724 HMOX2 ARMC1 FKBPL
MLX SCAI USP32 STX6 TENT5C SNX11 TMA7 DOCK4 MOSPD3 MIR3917 SUGP1 CROT CCDC51 BIVM CANX TRIB2 TAF6L CENPU PIN4 SLC68A1 NCBP2 H1-2 COPS4 SOX4 ZNF493
ARAF ZNF277 PISD OXNAD1 RP2 ANP32A PEX3 DGCR2 ATP5PD MEAK7 FUBP3 GINS1 HJURP GFI1B UQCRC2 ZNF749 JPT1 FOXJ1 RBM6 ZNF20 METTL14 JUN TRNT1 AKAP8 CGB1
SCAND2P IP6K1 ODAD3 SHC1 INCENP MAP4 ZNF547 ZNF775 CDC45 PGK2 ACSM3 TXLNG ACLY CCNB2 EIF3M TMED7 PDP1 PGAP2 ASB7 SLC35B4
